Yellow fever virus RNA-dependent RNA polymerase
Homo sapiens, Enrichr library Virus-Host PPI P-HIPSTer 2020

Set type: human proteins that interact, or are predicted to interact, with a virus or viral protein
Resource: http://phipster.org/

Genes (14):
- CUL3 (cullin 3)
- STAT1 (signal transducer and activator of transcription 1)
- BRCA1 (BRCA1 DNA repair associated)
- YWHAZ (tyrosine 3-monooxygenase/tryptophan 5-monooxygenase activation protein zeta)
- YWHAQ (tyrosine 3-monooxygenase/tryptophan 5-monooxygenase activation protein theta)
- B2M (beta-2-microglobulin)
- EP300 (EP300 lysine acetyltransferase)
- YWHAB (tyrosine 3-monooxygenase/tryptophan 5-monooxygenase activation protein beta)
- GRB2 (growth factor receptor bound protein 2)
- YWHAE (tyrosine 3-monooxygenase/tryptophan 5-monooxygenase activation protein epsilon)
- SPTAN1 (spectrin alpha, non-erythrocytic 1)
- COQ7 (coenzyme Q7, hydroxylase)
- VHL (von Hippel-Lindau tumor suppressor)
- YWHAG (tyrosine 3-monooxygenase/tryptophan 5-monooxygenase activation protein gamma)
